congenital disorder of glycosylation type IIn
Caenorhabditis elegans, Alliance of Genome Resources disease annotations

A congenital disorder of glycosylation type II that has material basis in an autosomal recessive mutation of the SLC39A8 gene on chromosome 4q24.

Identifier: DOID:0070266
Synonyms: carbohydrate deficient glycoprotein syndrome type IIn; CDG2N; CDG IIn; CDGIIn; CDG syndrome type IIn; congenital disorder of glycosylation type 2N
Parent terms: is a congenital disorder of glycosylation type II; is a autosomal recessive disease
Evidence codes: IEA electronic annotation

Associated genes (2):
- zipt-16 (Zrt (ZRT), Irt- (IRT-) like Protein Transporter): implicated via orthology, IEA based on SLC39A8 (Hsa)
- zipt-15 (Zinc transporter ZIP8): implicated via orthology, IEA based on SLC39A8 (Hsa)
